Organism: Homo sapiens
Source: ChEA3 tissue library, upper GI
Content: genes co-expressed with the factor in samples of this tissue

Co-expressed genes (300):
CH17-258A22.4, TPTE2P1, MTRF1LP1, RP11-348H3.2, CHCHD2P3, CDH11, TUBBP9, DCN, MTND1P15, RP1-140K8.2, HCFC2, RP11-249L12.1, MRPL49P1, RP11-366M4.17, NR2F2, SCNM1, RPL5P7, RP11-347C18.1, ZEB2, MAP7D3, RP11-15B17.2, ROBO2, NDUFAF4, BDNF, TTC31,
ZNRF2P2, RHOBTB3, RPL21P112, RP11-1029F8.1, OR4K11P, ZFP1, CEACAMP3, OPN5, GHR, TPTE2P3, AMD1P3, GPR63, SLC4A1APP2, RP11-467J12.3, SLC35G6, NAA11, PAIP1P1, HAUS3, NFIB, GAPDHP44, KCNA5, COQ5, CPED1, CLEC2B, PRORY,
RP11-959F10.5, ZSCAN9, RPL7AP65, AC111200.2, AC010150.1, SREK1IP1, VN1R80P, RP11-326C3.16, PPIAP6, MTND2P32, RP1-228P16.7, RPL18P11, RPL17P19, BCORP1, RAC1P4, XK, RP11-158M2.6, PTN, ZNF577, AP1B1P1, MTCYBP3, OR10AA1P, RP11-576C12.1, EEF1AKMT3, RP3-476K8.4,
HAGH, ISCA1, ZSWIM5P2, DGUOK, CACHD1, GGN, RPS2P35, CCT4P2, RP1-190J20.2, SHC1P2, SLC38A5, DNM1, ANKRD39, RPL39L, RP11-578F21.1, TCF7L1, CEP78, MRPL10, AC004938.5, RP11-20O24.1, TWIST2, UBTFL11, GALNT9, ZNF603P, RPL21P116,
PSMC3IP, HOXA6, RPL23AP16, HPS3, ZSCAN23, RP11-48B14.1, NPM1P13, NPM1P36, TIMM9, RP11-120J4.1, RP11-484L7.2, SNX3, SPTSSA, CXCR5, HMGN1P10, DNAJC28, IL3, RPL23AP93, LUM, ZFHX4, MPV17, CDK20, RPA2, ZWILCH, RPLP2,
NFIC, MEGF10, CTD-2063L20.1, BARX1, RPL23AP8, NPIPB6, CATSPERE, FMO3, RP11-1281K21.10, H3C6, RPL30P11, AP000281.1, RPS3AP26, HLA-DQB2, SLIT2, RPS25, RP11-119F7.3, YTHDC1, WDR73, NHERF2, TMEM98, ORMDL2, DEFB124, CIMIP5, RPL7P47,
SNAI2, PCP2, MOB3B, SEC31B, AC104451.2, TMEM117, RP11-781E19.1, RPL34, PPIH, TCF21, BOLA2, TCF23, HOXB6, MIER2, CTA-276O3.4, RPL36AP51, MGC2752, ERLEC1, AC113404.1, MCC, RPL35, RGS10, RBBP8, CFAP418, UGT2A1,
HYPK, GPX1, SH2D6, BCL2L2-PABPN1, AC105339.1, RP11-315D16.2, RP11-134K1.2, RPL9P8, ZNF665, CCDC8, COL21A1, RPS23P2, CPXM1, ZNF532, COLEC12, OLFML3, CHCHD2P9, ADAM28, ZMAT4, RPL30, CH17-39B16.1, ZWINT, CH17-431G21.1, CRELD1, RP11-564A8.4,
EZH1, TNC, RPL37A, ZNF230, EMP3, SEMA3D, PUS3, GNG11, SMC3, NFE2, WASHC3, CDK6, POFUT3, AC129778.2, MDK, ZNF283, RPL34P18, RPL32P26, NPM1P39, LIAS, NAALAD2, LYRM4, RPL7, SPCS2, AMZ2P1,
UBA52, ST6GALNAC3, TBX2, CDC23, RP11-458I7.1, TMEM150C, RP5-966M1.6, SPOP, NPRL3, BRCA2, MFAP4, RPS4XP19, NFIA, SNCA, ZFP36L1, CTD-2194F4.2, RPL13A, SIVA1, ZNF223, MISO1, BAZ2B, SHISA3, FGF22, TGM2, TRPC3,
MET, TUBE1, ZNF703, CH17-296N19.1, GLIPR2, RPS3A, TOMM7, GPAT2, CCDC198, EFCAB7, RP11-96L14.7, PDGFRA, KLHL14, GPC3, AC087650.1, SLITRK6, CTD-2503O16.1, HBD, ZNF780B, COL16A1, SP3, BHLHE22, MLXIPL, RBIS, HOXA7,
NPW, UFSP2, SLC25A33, HMGN5, IFT80, RPL9P25, NDN, FOXF1, TMEM230, RPS3AP6, NTRK1, NKAIN4, TSNARE1, BCL2, NUP54, RPS13, MZT1, CDH8, ZNF865, CCDC68, RP11-627K11.1, GLI3, RP1-223H12.5, GPALPP1, FEZ2

Transcription factor: HOXA5 (homeobox A5)
